# scopoletin

Organism: Homo sapiens
Source: DSigDB
Evidence: ChEMBL activity

Targets (3):
- GFER (growth factor, augmenter of liver regeneration): AC50 4403.0 nM
- HSD17B10 (hydroxysteroid 17-beta dehydrogenase 10): Potency 6309.6 nM; Potency 3162.3 nM; Potency 5011.9 nM; Potency 12589.3 nM
- KAT2A (lysine acetyltransferase 2A): Potency 31622.8 nM
